Set: Indinavir
Species: Homo sapiens
Database: Enrichr library MAGMA Drugs and Diseases
Set type: genes mapped to variants associated with a trait
Resource: https://github.com/nybell/drugsets/tree/main/DATA/GENESETS

Genes (12):
ABCB1, CSF2, CYP1A2, CYP2C19, CYP2C9, CYP2D6, CYP3A4, CYP3A5, CYP3A7, SLC2A4, TFAP2A, UGT1A1
